Organism: Homo sapiens
Source: ChEA3, ARCHS4 co-expression library
Content: the 300 genes whose expression follows the factor's most closely across public RNA-seq samples

Co-expressed genes (300):
SOX4 NFIA EPHA5 CCDC88A SOX11 FOXG1 DPYSL2 MYT1L MLECP1 DCX APC MEF2C ANK2 SATB2 PTPRD NRXN3 GAD1 TRIM2 ZEB2 NFIB MAP2 GRIA1 MARCKS CEP170 JAKMIP2
RUNX1T1 PLXNA4 ZNF704 MAP1B KIDINS220 FXYD6 MAGI2 STMN1 CLASP2 ZBTB18 FAM171B GRIA4 BCL11A MARCHF6 CNR1 NBEA TCF12 PGAP1 AKT3 FAM110B KALRN MPPED2 TTC3 SLC35F1 AMER2
TIAM2 RUFY3 ADD2 ARHGAP21 MLLT11 ZNF536 FGF12 ADGRB3 FUT9 CSRNP3 CDK5R1 LRRC7 ZNF532 NCAM1 QKI NRXN1 DLG2 NXPH1 NREP NHSL1 TUBA1A PFN2 VSTM2A NUDT3 ARRDC3
PAK5 ANKRD36 NTRK3 AKAP9 ZNF91 ROBO2 GDAP1 INSR BMPR2 CHL1 CADM2 RUFY2 CRB1 KIAA0408 SRGAP2B ZNF286B INTU RPAP2 PPFIA2 NEXMIF ZNF292 KIF21A FNBP1L RBFOX2 SCN3A
CRMP1 MAGI1 CHD9 ADGRL3 ST8SIA2 MAPK10 SYT11 POU3F2 ATRX POU3F3 ARID1B TIGD1 MPPED1 ST6GAL2 DLGAP1 KBTBD6 GRIA3 MARK1 ABI2 CTNNA2 NPAS3 SGIP1 PDE1A SLAIN1 KIF1B
CBX5 PDS5B ELAVL4 CCND2 KCNT2 ZC2HC1A SRGAP2C REV3L GPR137C KCNV1 SSBP2 CUX2 AFF3 REEP1 TIA1 WNK3 FEZ1 DCLK1 RTN1 STOX2 CSMD2 LRCH2 PCDH9 NTM MTSS1
GSTA4 TENM4 DCLK2 PTPRO MIPOL1 SCD5 PDZRN4 JAM2 ZNF286A RPL8 PTPRZ1 ATAT1 PLXNA2 SCHIP1 ZDHHC15 SLC6A1 AKAP6 PNMA2 NKAIN2 CHD7 TMEM108 SOX6 FGF13 ST8SIA5 SCN2A
RAB1B ASTN2 MAPK8 NAP1L3 RPL12 ZNF37A TP53BP1 CLVS2 GRIN2B FRK PPP2R2B RNF180 CCSER1 FER POGZ ASXL3 GUCY1A2 CORO2B FAT3 KCNQ3 GABRA2 GNG2 MPDZ WDR47 PHACTR3
SOX5 ZNF280D TUB SHC3 NAV1 CYP46A1 ZNF471 SNTG1 ROBO1 HECW1 TMOD2 ZNF37BP ZNF300 MMP16 PTPRB ANKS1B PFN1 MYEF2 TRMT9B ZNF883 BAZ2B FZD3 TBL1XR1 CCDC14 ZBTB20
LRRC49 SNCAIP CCDC144A CEP290 RPL29 PIAS2 KLF7 KIAA1549 SZRD1 SEMA6D ADAM22 S100A11 ANKRD36C RSPRY1 ZNF608 PHYHIPL ERBB4 HUNK RAP2A MBD5 NXNL2 PTBP2 IGDCC4 BICD1 EPHA4
GLCCI1 ICA1L SEZ6L CERS2 PYGO1 TMEM132B CFAP69 DPYSL5 RO60 HDAC9 LMAN2 NOVA1 RPL18 GPRASP3 EPHA3 BCHE AUTS2 DNAJC18 LIMCH1 SYNPR RASAL2 FSD1L PRKCA ADRM1 WSB1
ZNF519 MN1 EEF1D P4HB SLCO5A1 ACVR2A SP9 PAK3 SOX1 SCRG1 DRAXIN PLCB1 LCOR EIF5A DENND5B ERC2 SEPTIN3 RPS10 TNRC6B SNAP91 SPAG9 CTNND2 WDR1 LSAMP ABCA9

Transcription factor: TCF4 (transcription factor 4)
